Organism: Mus musculus
Source: CellMarker 2.0
Tissue: Kidney
Condition: normal

Marker genes (5):
- Cd34 (CD34 antigen): experiment (PMID 30826016)
- Prox1 (prospero homeobox 1): experiment (PMID 30826016)
- Vwf (Von Willebrand factor): experiment (PMID 30826016)
- Pdpn (podoplanin): experiment (PMID 30826016)
- Pecam1 (platelet/endothelial cell adhesion molecule 1): experiment (PMID 30826016)

Cell type: Endothelial cell (Lymphatic), Kidney
Papers: Representation and relative abundance of cell-type selective markers in whole-kidney RNA-Seq data. Kidney international 2019 (PMID 30826016)
